Gene set: paraventricular nucleus, cap part
Species: Mus musculus (genes given as human orthologs)
Database: Harmonizome dataset Allen Brain Atlas Adult Mouse Brain Tissue Gene Expression Profiles
Set type: tissue
Association: gene-tissue associations by differential expression of gene across tissues
Measurement: gene expression by in situ hybridization

High expression (844):
SMAD5, OTP, RPS2, RBM14, UCN3, SEMA6C, KRT8, ANGPT1, SLC13A5, RSBN1L, AFP, SPEF2, OXT, SLC37A1, BTNL2, NDUFAF8, LY96, RDH14, CFAP45, DISP3, IFNE, PYROXD2, CAMSAP1, DNAJB9, EDNRA,
ERN1, CLEC1B, CD93, TRA2B, CREB1, EFCAB9, CDH1, GPR101, NEU2, FCRLA, CCNC, ZIC4, TBCK, DYNLRB1, ESR2, APOA5, IFNLR1, MARCHF7, CAPRIN2, TRIM45, NAPEPLD, TM7SF3, ERP29, ACSM5, RGS5,
TEX44, NPHP3, PUSL1, HM13, MLST8, C14orf39, SIM1, FKTN, BNC1, FIGN, NTPCR, COMMD8, CLCN5, SLC35B1, NKTR, EEF1D, ADAM21, GPR50, UGT2B7, GLG1, FRAT1, PSPN, RPN1, CYYR1, SPRYD7,
CNGA4, MZF1, ART5, LAPTM5, MAPK15, DNAH9, MFSD2A, VAX1, GNS, HUWE1, KDELR2, QPCTL, ATG4A, DNAH1, SIGLECL1, GLB1, NTSR2, ZNF519, PUS7, FER1L5, TMX1, TMX4, LIMK1, ANKRD2, CNN2,
HSPA5, MTIF3, STX3, DYNLT4, MDC1, ARL4A, DHRS9, CYP21A2, ASB15, ARHGAP4, ARHGAP27, SLC30A10, PRPF4, EXOC3, ZSWIM2, SLC6A19, CYP2J2, ATXN7L3B, CSF1, ATP13A5, ACADSB, LSM12, ZNF407, TLL1, AMY2B,
CPA4, PLA2R1, RPL31, ATOH1, TMED3, MUC15, GOT1L1, SLC49A4, RSPH3, POT1, CTDP1, LRRC15, PRPF19, SNTB2, POU5F2, HMMR, ORMDL1, NPB, GALNT5, ANKRD65, RPS15A, CUTC, SPATA24, SHC1, OR8H1,
CRTC3, GNAT1, CLIP2, CBLN4, MAGOHB, ALDOC, MRGPRE, DAPL1, FAM20B, PGRMC1, ALG6, KCNA5, AIDA, PCDHA11, OIT3, GRTP1, TERB1, ECE2, BTLA, HSP90B1, PNMA5, GFI1, SFXN1, ICA1L, TARBP2,
ALOX15, MICOS13, RPL10, MAN2C1, NADK2, SLC13A1, ZNF35, CDH16, CCDC82, ULK3, SLF1, ATE1, TENT5A, LRIT2, KDM5A, GPLD1, GPR146, REST, ZNF667, FOXD4, BANK1, SAR1A, TCF3, HYOU1, PPP6C,
ZSCAN20, NKAPD1, PRRT4, SLC25A13, RCN2, PTBP2, HNF4G, PROM1, TSPAN32, PPWD1, CLDN5, WSB1, PLXDC2, TGDS, ACAP1, MAP1S, EXOSC6, CR2, PSEN1, AGBL3, PDCL3, PDXK, MAGEH1, AKR7A2, TMPO,
SLC7A1, ZDBF2, PRR23A, AOAH, LRPAP1, TBC1D8B, UCP1, MAK, CLEC4G, NMUR2, TRAF3IP2, SRPK3, AATF, TMEM222, IL36R, LMBR1, IQCB1, SEC61G, TNPO1, CDC14B, KCNK7, PRMT1, PTGES3L, MORF4L1, BLTP1,
RPL35, C1D, HESX1, EED, ARMCX1, CALCR, CHKA, SLC5A12, AMHR2, AVP, PABPN1, CSPP1, CSPG4, SEC61B, ASPM, BLOC1S2, GTF2H3, WDR1, AGPAT1, HCN3, TMEM175, NUP205, CUBN, LRRC36, PPP1R14C,
ZNF25, MOSMO, SLC7A5, FADS2, XBP1, GART, SPCS2, OPRK1, LOC728763, MOSPD2, PCDH17, PGRMC2, SNX33, ANKRD23, ZNF280D, FAM120C, C1orf54, FAM174C, POLR1H, ELF1, DICER1, TAS2R41, NCOA5, SPMAP2L, FLT3LG,
MTERF3, PRELID1, FGFR3, CEP170, TNFRSF8, ACVRL1, CBX7, SLC33A2, ABCD1, CD38, FAM217B, CFAP43, CTXN2, ALDH4A1, DEDD, TRO, AHCY, CCDC180, TGIF2LX, DARS2, CD300LB, GPX3, KCNMB1, MBD6, KLHL36,
GPR3, NENF, YY1, PTPRH, POC1B, CADM1, ITGB1, ANKRD1, N4BP2, KCNK16, ZFP57, TPMT, TMEM176B, CEBPA, PIGV, GPAT3, MESD, PTGER1, RXFP3, IL27RA, EBPL, PCDH18, OTOS, PSMG1, USP22,
RRP7A, KIAA1328, ATAD5, GYS2, SOD1, GRAP, THAP4, SARAF, PDZK1, AS3MT, TRMT1, ADSS2, ATP13A4, MRNIP, ZBTB26, GREB1, RPL30, BSCL2, CLEC12A, MTNAP1, ADGRE5, TMEM164, FSCN2, MEMO1, SPINK5,
GPR17, FIS1, CSF3R, RAB9A, SLCO6A1, ITIH3, TIA1, PLCD3, ILK, SNX14, COLEC10, ASNSD1, LAMA4, PSMB4, ACIN1, CHD1, IPO9, DTYMK, HSPA13, ADGRG1, DOP1A, ICAM1, MRGPRX3, TERF2, CHAC1,
BCL3, CASP6, REV3L, BAHCC1, CAPN6, P2RY14, IGSF23, SLC41A1, AGBL2, ALG5, BBX, SGMS1, MYOCD, CANX, MOV10, KLHDC8B, MAP2K3, SENP7, ATIC, GOLT1A, POF1B, SGSM1, IFIT1, P2RY6, ITGA8,
CCR4, CCL24, NYNRIN, TMEM52, PLD3, PLAC8L1, CEP112, ALDOB, DYDC2, RPS12, DNTT, C3AR1, CGA, UFL1, POPDC3, DHX40, METTL25B, SURF4, GNL3L, CFAP54, KCNQ1, SPMAP1, FHL1, DEFB116, NPEPPS,
RPS8, EPHB3, TLL2, MYD88, PMCH, ZMYM3, CASP4, NONO, ASL, PTP4A2, RPL19, ALX3, ITGB3, FRMPD2, ALDH3A1, CGREF1, HOXA3, NRSN1, SPINT2, POLR1D, ASTN1, UBE2H, RNF186, PDGFRA, FGF23,
CTNNA3, RDH12, C4orf33, SAMD14, GALNS, KCTD10, FBXO10, TSLIG2, C14orf180, NNAT, BIRC3, SCAP, MMP20, LGALS12, GLT6D1, AMT, LRFN5, PSMD14, CRH, PTPN11, ARG2, FXYD6, N4BP1, SDC3, CLCA4,
MYEF2, HYPK, GKAP1, FNDC9, COG3, PCSK1N, RPS11, SRP72, GABRG3, TCHHL1, GUF1, SULT6B1, FBXL2, YOD1, SPECC1L, CR1L, CERS5, SLC17A9, SAMSN1, RPL13, MAJIN, RNASEK, ARHGEF40, PYY, UQCC2,
NFATC3, RUFY4, UBE2E3, RING1, EPO, CHD1L, COL22A1, RPN2, ANKRD24, SNORC, DDX55, PARP4, SERINC4, CLVS1, MAP3K21, RXFP2, HCRT, IGSF6, FOXJ1, DNAI3, TSLP, TRAM1L1, SST, F8, DNAH2,
ECT2, ASCL2, TMOD3, NLRC4, RCN1, TWIST2, TPO, TINAGL1, TAF4B, LRRC72, PANX1, SLC38A11, RBBP6, ZBTB33, DPYS, ZNF267, ADRA2B, CHRNA2, HOXB4, TTLL8, BCL10, CRYL1, DYNC2H1, ZCCHC18, FUCA2,
CLPP, IL13RA2, COL15A1, ARVCF, ZMYM5, CACFD1, CPB2, RHBDD1, DNAJC17, ALOX12, DIS3, PEX12, CHD8, GRIK1, ANAPC5, GALR2, HTR2B, USHBP1, ZMYND15, RAC3, CCSER1, GJA1, C16orf54, FAP, NGB,
TH, PAM, BEX1, FAH, UMPS, PLPP7, GSK3B, BPI, BMP10, KLKB1, PYGL, NOB1, SLC35A4, B3GNT1, HMBS, ADH4, HNRNPH3, GABRQ, GLRA2, MCM3, EPB41L4A, DNAJC13, PLK4, SLC29A3, STARD3NL,
GPX1, ZMYM4, SP4, ZC3H14, ITGA2B, C5orf34, IFT27, MORN4, RNPC3, ARHGAP19, IDO1, TMEM41A, SYT4, ABRACL, SELP, SRMS, PTH1R, MAGEL2, TBC1D32, GPS1, TLR9, WDR33, PRPF6, CLCA2, TP53BP1,
MRRF, ERO1A, GLP1R, GNA12, MYCBP2, MRPL50, ARMC10, KCTD20, WTIP, VTI1B, SLC26A1, RIMKLB, CLPSL2, TAGLN2, ZBTB5, CDH2, GALR1, ASIC3, PARM1, SPAG16, BAIAP3, CDH5, ECI2, PTBP1, C19orf44,
MCFD2, CD99L2, NALCN, PACC1, MC4R, CERS4, RNASE9, NHEJ1, ESR1, SZRD1, TMED1, ZSCAN21, GRAMD1A, SLC39A11, RHBDD2, A3GALT2, UBE2D3, DNASE1L3, PPAN, ANKRD27, SSR4, ZNF423, SETD5, IGSF1, RABIF,
DNAJC11, C18ORF21, VSIR, USP29, OR4K5, INTS3, RAD51C, FAR1, DERL1, GABRG1, KIF26A, CISH, CRB1, EPCAM, AKAP8, TAF9B, SNX31, IL15RA, PCSK1, GPR139, CDK5, ANAPC4, CLEC4M, FTSJ3, GAP43,
PGPEP1L, PRAP1, GDPD3, GET1, CIMAP2, UTS2, NSG2, SLX9, RAB39B, GSX1, NDUFA5, PRR16, NFRKB, PGLYRP3, GP1BB, SHOC1, POLQ, OR11H6, PPP1R3A, ALDH1A3, TMEM183A, HAP1, THSD7B, OSBPL1A, ADHFE1,
RNF215, LY6G5B, CCDC125, LY6H, ABCB4, FCGR2B, WT1, NOG, ADAM17, HINT2, ATG2B, TMTC4, HNRNPH1, TMEM47, SNAPC1, NR5A1, CHML, TSR2, P2RX1, PRSS37, ACADS, DDX50, MED11, NLRP3, RAB3B,
PNMT, IBA57, TCF25, CPSF7, PDIA4, FAM8A1, IFT172, MAST4, SMARCA5, PRKACB, BMP4, COX19, LILRB3, FLCN, RPL21, TGFB1, CYP1A1, DLK1, CHRM5, TMEM119, LBX1, HSD17B6, TMEM229A, EDC4, SPAG7,
RHOF, GPR153, PRPSAP2, ATG5, EPHX2, PRPF38A, BCAS1, TRHR, IRF8, PRSS41, FOXJ2, MALT1, TXNDC17, PLPPR1, SLF2, MAD1L1, SOX13, ABHD8, RPS3, WDR45, INTS8, PITHD1, SYCE1, DCAF7, AP1G2,
SYCP3, SCARF1, MORF4L2, CFAP100, ATP1B4, AGRN, LFNG, LTO1, ADAM29, C5, DOK2, IFT70A, TTC12, DOCK6, CYC1, NEURL3, ATG16L2, PKD2L2, RPL23

Low expression (738):
PRXL2C, OAZ3, GTF2E2, ARL6IP6, GNA13, OSR1, ZNF22, TBC1D22A, TAS2R14, CLEC12B, RBPJ, ZBTB11, STAB2, RBM46, POLR2H, SPIC, INTS6L, BRI3, DNAI1, SAXO4, KLHL41, TFDP2, MAMDC2, MLXIP, HAPLN1,
ARMC3, PRKD2, ACTRT2, REN, ZBTB43, KLHL6, CLN8, FHIP1A, LRRC56, NAPRT, CCDC93, IKZF5, SERTAD3, MFSD8, SIAH2, APOBEC2, ENO3, TMEM60, IER5, POLR1F, GPR150, NTNG2, ACBD6, MZT1, ZC3H4,
ERF, MMP2, PGAP3, HMGCL, PPIE, HLTF, ZNF710, CD226, LRRK1, ATP6V1G3, SEMA3E, GBGT1, RNF182, FANCA, ZNF613, UBE2B, TIPRL, STX19, PABPC1L, B3GNT4, ERI2, RBIS, FBXL14, USB1, NLRP12,
MAGEA10, SLC7A2, CHIT1, FKBP7, MTPAP, CCDC174, LACTB, TAAR2, ZBTB18, RIPK1, HYAL2, HSPB1, TNNI2, CDX4, ARHGAP15, FAF1, DHPS, TMEM42, SLC22A25, ATG14, FPR2, DEPDC1, LAMA5, RAB11B, ADAMTSL5,
PDZD8, B4GALNT3, ZNF316, FAM111A, GPR157, ACTL7A, CYB5D2, VNN1, UEVLD, CELA2A, PLSCR5, PLPP6, CLIP1, MARK2, COQ8A, TNFRSF25, C6orf163, ESF1, A4GNT, LCP2, GINS3, FBXO40, UBR7, PXMP4, TBP,
HOXB9, OCSTAMP, AUNIP, DDX19A, GPR18, FILIP1L, KRT76, MSH3, CBY2, DLGAP2, C16orf86, DNA2, PLEKHO1, HOXD1, TAF2, SLC25A21, GGT6, ORC1, EQTN, FBXO27, AHNAK2, APAF1, SNX17, TPX2, LRBA,
ZNF469, INSC, GML, EXOC2, APOA4, HPD, CFAP251, SPATA3, CCL13, MUTYH, POP1, ACOT1, ITPKA, MARCHF10, ECM1, SLC37A4, MAX, CDC37, CCNG2, ARAP3, GPR143, UBAP1, KCNAB3, DOK4, PDLIM4,
AMZ1, SLC4A10, CACTIN, PLA2G4B, NR6A1, CTBS, GLRX3, PRR14L, ABCD2, ST8SIA5, EFL1, UBQLN3, XPOT, MCM5, AP5Z1, WDR73, C8orf58, SKI, PLIN3, MKNK2, F13B, SLC25A53, TAS1R2, TNNI3K, MZB1,
PLK1, LRRC66, MRPL41, ZNF526, MANEA, SIGMAR1, HYKK, TMEM37, KLC3, KLHL27, SEC14L4, MYOC, MIEF1, CD2, RBAK, CCNI, PTER, DDX49, RECQL, SYNDIG1L, JAKMIP2, TRIAP1, VTI1A, GCDH, SPATA18,
IRF2, ZIK1, TBX19, ADCY9, TIMM21, PSENEN, ADRA1D, IGFBP6, MRO, EPG5, KCNG4, ZWILCH, BUB1, ULK4, CRISPLD2, EPOP, MLXIPL, PTAFR, ARHGEF19, TRIM33, AK9, CRYGD, TRAF3, TCAF2, PABPC1,
FAM228B, HSD17B1, ABLIM2, ANKRD33B, NAPSA, STAT5A, FBXO2, POLR3G, UTS2R, WDR44, NDUFV1, MAP3K13, COL8A1, SCX, TUSC1, CFAP70, HSPB6, ECRG4, CFL1, TLX3, DPP7, HORMAD2, THEM6, RANBP3, DEF6,
NUMB, FOXRED2, ACTC1, SNX7, ACTG2, ZNF420, PGAP6, LALBA, GFRA4, POFUT1, ORC6, ZDHHC3, SFTPD, RANBP6, LOC101928761, ABHD17A, CALN1, KIAA1614, ACTA1, DCP2, MICU1, CYP27B1, POU2F1, GNB5, MAN2A2,
CELSR2, TMEM253, TNFSF4, TOMM34, PIBF1, TCEAL5, HNRNPH2, CFAP221, SSC4D, LDHC, LRRN4, ZFTRAF1, ZNF296, NCOA2, DDX20, BMP6, SLC7A6OS, RAB23, SPTY2D1, URB1, ARFRP1, DUSP28, HOXB5, HOXD9, UPK1B,
MCU, CEP85, SMAD3, NOL8, ERICH6B, NPR3, PFKFB1, CCR7, RTF2, KLHL31, RABEP2, TFIP11, GDNF, SLC25A37, ARHGAP10, TTC23, PTCHD4, IL11RA, SNF8, PDGFB, BZW2, TMEM69, SHB, TIRAP, ACOX2,
RXFP4, EHMT2, KRT36, ALG1, ASPRV1, DAZAP2, IPPK, SLC36A3, RASA3, SLC30A8, UNC50, RAMAC, KAZALD1, PRAM1, OVOS2P, ATP2A2, PADI3, SF3B5, SCFD2, CSRNP1, HDLBP, PTPMT1, NIPBL, MINDY2, PORCN,
NFKBID, EPPK1, PHLDA2, ITGB4, NUDT17, KCNK6, PYROXD1, YWHAB, RBPJL, ABCA6, INSM2, SLC7A14, PGCKA1, VAMP8, SEPTIN12, ATG4C, MYO5B, RBM28, SOCS4, WDR70, SYTL1, RUNDC1, PSPH, PSRC1, SCN4B,
ARAP2, CLMB, OR2C1, C16orf78, OR6B1, NLRP6, MOCOS, OTC, LRRC14B, ZFAND1, ATP5MF-PTCD1, EIF3K, CYP2S1, SYAP1, TOB2, ASGR1, WRAP53, MAB21L3, RBBP8, LAMTOR3, PEX26, LYSET, STMND1, SFTPA1, OR1L8,
TMEM116, ZDHHC8, C3orf62, SMCR8, MRPS6, SLCO5A1, AIRE, ENTPD7, TEX46, TMEM81, SEPTIN6, BIN1, USH1C, PSMD10, SUCLG2, CKM, TDRP, S100A14, SACK1F, CHCHD7, OTUD6B, MBD1, NPPC, KIF17, HERPUD2,
C8orf82, TMEM170A, AADACL4, SPDL1, PROS1, WARS2, LRRC39, C9orf50, ZNF672, LPCAT4, IGFN1, COMMD2, UFM1, SLC13A4, ZAR1, CHAD, KCNA1, TGFBR3, TBR1, PHF10, CEP76, TLE5, CRTAM, RBM26, TRMO,
SESN2, TMEM135, MAN2A1, RAP1GAP2, IRF4, NPM2, SHARPIN, CYTH1, SPRY3, OSBPL7, RNF4, FITM2, DHDH, SAP30BP, CDC42BPB, TEP1, INSYN1, KCNC3, ME3, BCL2L15, NCAPD2, DIRAS2, SNAP23, ATP2B2, CYP2C8,
GXYLT2, KATNIP, OLIG2, PFN3, SKIC3, PACRG, CCDC157, PRADC1, DFFA, CPD, LIG4, SCRT1, AIRIM, PRKAG3, EIF5B, PTPRE, BRPF1, PIGC, TRDMT1, OAS3, RNF157, CD14, ANKH, BBOF1, DRC9,
C12orf56, FBXW9, RANBP17, PRKCI, TCF20, CYGB, CXCR6, CHD9, LGI2, JPT2, CLIC3, TMEM177, LTB, LIPN, STX6, ECSIT, CDKN3, JSRP1, COLGALT2, TMEM230, SLC19A3, BOLA3, ABHD16B, SLC60A2, SLC46A1,
CARNS1, FBXO31, UBE2Q1, BACC1, SUGT1, TALDO1, HAUS7, ZNF282, GPR183, ZBTB38, IFT20, RAB32, CD40LG, CAMK2G, CANT1, TASL, C1orf159, MIB2, FFAR3, RCOR1, PPP4R3B, WASF3, PCGF3, DMRT2, BMP5,
FAABTP, RNMT, FCSK, RASSF6, HS6ST1, ATP6V1B1, C12orf42, EGR2, TMED7, POU2F3, CNKSR1, FAM219B, MGST3, CPN2, RCOR2, MYBL2, LPXN, FLNC, MRE11, MRPL24, SCGB1A1, CENATAC, AOPEP, SLC25A5, HFE,
RAB11FIP4, DBP, YEATS4, SIAH3, C8B, CFAP69, KPNA4, STAP2, ATP8B1, TRAK1, TTLL6, F2RL3, TGFBR2, PRM3, PYCR1, CCDC85B, NEIL3, DPPA5, SRPK1, BRAF, SLC35C1, HMX2, STAC, RBM20, ZDHHC18,
AQP11, E2F4, ARC, SUGCT, TMC5, OSTF1, KYAT3, ZNG1A, COQ6, ECM2, ASCC1, HOATZ, BAZ1A, TTC24, GDF7, R3HCC1L, DOK1, B3GNT3, CD7, RAP1GDS1, KCNA2, SLITRK5, MICOS10, C9orf43, RGS6,
TSGA10, ANKLE1, C15orf61, HNF1B, NDUFA1, SELENOT, CPLX1, PLEKHO2, ARID4B, COPS9, SETD7, SOFU1, ETV1, LYPLA2, RAB6B, ANKRD33, KRT71, IL12B, SAP30L, MAP7, SOAT1, PLEK, CPA2, CPS1, PINX1,
SLC26A9, ELL, ACOT4, CRB2, TEX47, ACOT9, NR4A2, FLT4, NAT8, XRCC2, LDLRAP1, GPAM, RPUSD1, POLR1B, IL33, ABCC1, HSPBAP1, RNF181, BRI3BP, GLT8D2, CEP295, SUZ12, PRICKLE3, PIGG, IKZF2,
SCN1B, AP4B1, MAP1A, TEDC1, LRRC20, DNAJC28, KLHL2, SYNGR4, IL4I1, POLR2J, CSTPP1, IL1RAPL2, UBE2G1, PDZK1IP1, LOC646862, ETV3, SNRPB2, CUL9, ARHGAP30, ENDOV, CUL2, CABLES2, FOXR2, KLHDC1, TNKS2,
MNAT1, CFAP91, SYCE2, ZNF322, TMEM140, NR4A1, SPATA21, CREB3L4, CLDN18, KRT23, ACTN2, KPNA6, CCDC102A
